Organism: Homo sapiens
Source: Enrichr library DSigDB
Set type: genes related to a drug: targets, kinase assay hits, perturbation signatures and literature links
Resource: http://tanlab.ucdenver.edu/DSigDB/DSigDBv1.0/

Genes (33):
CBX1, KCNH2, CYP11B2, SNCA, OPRD1, TACR2, TDP1, CYP2C19, KDM4A, NFE2L2, CYP24A1, ADRA2B, HRH2, BAZ2B, NR1H4, CYP51A1, CYP2C9, SLC6A3, CYP19A1, VDR, EHMT2, HSP90AA1, ADRA2A, CYP1A2, MPHOSPH8,
CHRM2, CYP3A4, CYP11B1, SLC6A2, SLC6A4, CYP2D6, TBXAS1, CYP17A1

Gene list: ketoconazole
